# Atf7 (activating transcription factor 7)

Organism: Mus musculus
Source: UniBind robust binding sites
Method: ChIP-seq peaks with a well-placed motif match, within 1000 bases of a transcription start site; from most of the collection's experiments

Genes with a site, most supported first (2870):
Pcmtd1, Rrs1, Snhg6, Lactb2, Eya1, Stau2, Ube2w, Gm38342, Gm24075, Lmbrd1, Ptp4a1, Gm38173, Cox5b, Actr1b, Inpp4a, ENSMUSG00000102231, Il1r1, AI597479, Tgfbrap1, Ercc5, ENSMUSG00000100361, Slc39a10, Cavin2, Nabp1, Gm31812,
Inpp1, Osgepl1, Stk17b, Ccdc150, Coq10b, ENSMUSG00000103030, Hspd1, Hspe1, Mob4, Boll, Clk1, Orc2, Gm15834, Mpp4, Als2, Nop58, Fam117b, Nbeal1, Cyp20a1, Snora41, Gm26457, ENSMUSG00000098850, ENSMUSG00000105060, Fastkd2, Mdh1b,
Ccnyl1, 2810408I11Rik, Fn1, Apol7d, ENSMUSG00000093956, ENSMUSG00000093843, Cnot9, Usp37, Rnf25, Stk36, Zfand2b, Ankzf1, Atg9a, Glb1l, Stk16, Dnajb2, Ptprn, Chpf, Tmem198, Scg2, Rhbdd1, Trip12, Fbxo36, Eif4e2, Gigyf2,
Atg16l1, Ugt1a6a, Hjurp, Sh3bp4, Cops8, Col6a3, Gm28199, Per2, Gm19085, Ndufa10, Septin2, Hdlbp, Sept2, Stk25, Gm28536, Dtymk, D2hgdh, Fam174a, Phlpp1, Gm20753, Gm29345, ENSMUSG00000101791, Slc35f5, Ccnt2, 2900009J06Rik,
Ubxn4, Mapkapk2, Elk4, Ppp1r15b, Gm26616, Btg2, Tmem183a, Adipor1, Klhl12, Gm37935, Kdm5b, Lmod1, Gm37799, Gm37101, Uchl5, Ro60, Gm29170, Rgs2, Gm9687, Ptgs2os2, Tpr, Odr4, ENSMUSG00000100357, Nmnat2, Rnasel,
Acbd6, Tor1aip1, Tor1aip2, Tor3a, Angptl1, Gm28693, Sec16b, Gm36975, Zbtb37, Gas5, Gm26224, Gm22357, Gm22489, Mir199a-2, Dnm3os, Prrc2c, Gm29500, ENSMUSG00000103383, Tiprl, Mpc2, Dcaf6, Tada1, Gm37982, Nuf2, Ddr2,
Uap1, Gm37748, Gm37502, Atf6, ENSMUSG00000053925, Fcrlb, Mpz, Sdhc, Ufc1, Ncstn, Copa, Pigm, Tagln2, Vsig8, Or10j3, Akt3, Drc8, Sde2, Tmem63a, Gm36961, Cnih4, Wdr26, ENSMUSG00000102234, Gm37542, Disp1,
Mia3, Dusp10, 1700056E22Rik, Rab3gap2, Eprs1, ENSMUSG00000097261, Tgfb2, Gm29491, Vash2, Atf3, D730003I15Rik, Gm37168, Ints7, Dtl, A130010J15Rik, Hsd11b1, Mthfd1l, Rmnd1, Dcph1, Cnksr3, Ppil4, Ginm1, Sash1, Gm48728, Gm48281,
Gm24343, Gm48844, Heca, Ahi1, Hbs1l, ENSMUSG00000097352, Vnn3, Gm15271, Enpp3, Cenpw, Rwdd1, Gm48045, Tspyl1, Gm31378, Rev3l, Traf3ip2os1, Amd1, ENSMUSG00000089186, Cd164, ENSMUSG00000090708, Afg1l, Mtres1, Atg5, Tbc1d32, Serinc1,
Ranbp2, Ccdc138, Dnajb12, Rpl27a-ps1, Vps26a, Ddx50, Slc25a16, Sirt1, 1110002J07Rik, Gm26576, Ado, 4930543I11Rik, Zfp365, Ank3, Gm48023, Zwint, Ddt, Mif, Pttg1ip, Rrp1, Hacl2, 2610008E11Rik, Rnf126, Abca7, Atp5f1d,
Ndufs7, Tcf3, Csnk1g2, Oaz1, Eef2, Dapk3, ENSMUSG00000053603, Apba3, Mrpl54, Dohh, ENSMUSG00000112110, Gm4924, Tdg, Pwp1, Fbxo7, ENSMUSG00000097692, Gm15990, ENSMUSG00000054027, Gm48195, Gm30073, Scyl2, 1500026H17Rik, Gm47591, Hal, Tmcc3,
2310039L15Rik, ENSMUSG00000094523, Btg1, Gm48507, Gm8633, Cep290, Tmtc3, Gm36997, Ccdc59, Mettl25, Myf5, Otogl, Gm29685, Bbs10, Glipr1, Tph2, Tbc1d15, D630029K05Rik, Cct2, Cpsf6, ENSMUSG00000096357, Rap1b, Kics2, Mettl1, Eef1akmt3,
Cdk4, Tspan31, A730063M14Rik, Os9, Dtx3, Dctn2, Ddit3, ENSMUSG00000092384, LOC139637967, Mars1, Prim1, Ptges3, Baz2a, Rbms2, Pan2, Cs, Myl6, Esyt1, Gm29585, Rpl41, ENSMUSG00000087111, Sf3a1, Ccdc157, Urgcp, Ube2d-ps,
Ogdh, H2az2, Snora9, Snhg15, Zpbp, C1d, Gm12022, Spred2, Rab1a, Cct4, Pus10, Pex13, Rel, Rtn4, Gm12094, ENSMUSG00000085772, Mat2b, Ttc1, Ebf1, Gm37695, Thg1l, Hnrnph1, Clk4, Msantd5l, Phykpl,
Ube2b, Gm12204, Ppp2ca, ENSMUSG00000093006, 9530068E07Rik, Uqcrq, Carinh, Larp1, Sh3bp5l, Zfp672, Zfp39, ENSMUSG00000086063, Trim17, H2ac25, H2bc26, ENSMUSG00000106175, Iba57, Gm12265, Dhrs7b, Usp22, B9d1, ENSMUSG00000060808, Ulk2, ENSMUSG00000087120, Ubb,
Trpv2, ENSMUSG00000085532, Hs3st3a1, Elac2, Zkscan6, Adprm, Sco1, Myh10, Ndel1, Rpl26, Ctc1, Snord118, Gm12306, Aloxe3, Cntrob, Trappc1, Eif4a1, Polr2a, Plscr3, Med31, 4930563E22Rik, ENSMUSG00000084599, Zzef1, Cyb5d2, Pafah1b1,
Inpp5k, Glod4, Mrm3, Timm22, ENSMUSG00000077442, Supt6, Sdf2, Ift20, Tnfaip1, Nos2, Wsb1, Nf1, ENSMUSG00000084969, Zfp207, Rffl, Fndc8, ENSMUSG00000064856, Ap2b1, Heatr6, Mrm1, Usp32, Ppm1d, Ints2, Vmp1, Ptrh2,
Cltc, Dhx40, Utp18, Mbtd1, Nme1, Nme1-nme2, Spag9, Lrrc59, Gm11514, Kat7, Gm11520, Slc35b1, Gm29477, Spop, Pnpo, Kpnb1, Arhgap23, Cwc25, Snora21, Rpl23, Cdk12, Mien1, Gm12352, Ormdl3, Gm12359,
Casc3, Rara, Smarce1, Gm52966, ENSMUSG00000086163, Eif1, Dnajc7, Nkiras2, Stat3, Atp6v0a1, Becn1, Rnd2, Nbr1, Brca1, Arl4d, Dusp3, Cfap97d1, Lsm12, Tmub2, Slc25a39, Grn, Gpatch8, Plcd3, Acbd4, Hexim2,
Gosr2, C130046K22Rik, Wnt9b, Tanc2, Ddx42, Ccdc47, Ftsj3, Psmc5, Cep95, Ddx5, Kpna2, Gm11714, Amz2, Abca8b, Btf3-ps13, Rab37, Fdxr, Sumo2, Gm11703, Recql5, Sap30bp, Ubald2, Prcd, Mir6933, Usp36,
Cbx8, Gaa, Mafg, Ccdc57, Csnk1d, Cybc1, Narf, Wdr45b, Fn3krp, Rab10os, Rab10, Dnajc27, Cenpo, Ptrhd1, 2900045O20Rik, Atad2b, Ldah, Rhob, Ttc32, Gm48774, Gm48558, Gm36372, Gm36495, Nol10, ENSMUSG00000114024,
Klf11, Rnaseh1, Gm25408, Dld, Gm29541, Dus4l, Cog5, Hbp1, Atxn7l1, F730043M19Rik, Polr1f, Ifrd1, Gm7008, Mir1938, Dock4, Zfp277, Pnpla8, Gm47096, Scfd1, Nubpl, Mettl28, Srp54a, Ralgapa1, ENSMUSG00000046747, ENSMUSG00000092949,
Mipol1, Prps1l3, Pnn, Fbxo33, Fkbp3, Mis18bp1, Rps29, ENSMUSG00000099021, ENSMUSG00000105788, ENSMUSG00000106279, Mgat2, Rpl36al, ENSMUSG00000099250, ENSMUSG00000105145, ENSMUSG00000105398, Arid4a, 3110056K07Rik, Timm9, 2700049A03Rik, ENSMUSG00000113278, Daam1, Pcnx4, Dhrs7, Ppm1a, Trmt5,
Slc38a6, Snapc1, Gm39473, Rhoj, Mthfd1, Gm47525, Fut8, ENSMUSG00000112150, Atp6v1d, Eif2s1, Rad51b, Zfyve26, Zfp36l1, Susd6, Gm47941, Srsf5, ENSMUSG00000112880, Sipa1l1, Gm48242, Gm47681, Zfp410, Gm47484, Rnf113a2, Fcf1, Arel1,
Irf2bpl, Gstz1, Pomt2, Ahsa1, Vipas39, ENSMUSG00000106561, Eml5, Gm47132, Foxn3, Lyset, Moap1, Ubr7, Gon7, Gm28051, Serpina3h, Ccnk, Setd3, B830012L14Rik, Ppp2r5c, Gm19605, Tecpr2, Cinp, Gm48405, ENSMUSG00000103898, ENSMUSG00000076731,
Esyt2, Gm48079, Gdi2, Akr1c18, ENSMUSG00000053499, Gm35413, Klf6, Gm47514, Idi1, Gm48574, Gtpbp4, Heatr1, Tbce, Gli3, ENSMUSG00000097806, A530046M15Rik, Gm48444, Stard3nl, Gm42683, Zfp184, Gm11280, Abt1, H4c8, Gm11335, H1f6,
Hfe, H4c1, Gmnn, Uqcrfs1, ENSMUSG00000085620, Gmds, ENSMUSG00000113965, Gm11382, ENSMUSG00000113726, Gm6093, Gm47916, Tubb2a, 4930447K03Rik, Gm48703, Gm48056, Bloc1s5, Gm47400, Slc35b3, ENSMUSG00000096932, Gcnt2, Smim13, Hivep1, Tbc1d7, 4930471G24Rik, Gm36346,
ENSMUSG00000097375, Gm37238, Ninj1, Susd3, Cenpp, Nol8, ENSMUSG00000091383, ENSMUSG00000106200, ENSMUSG00000113737, Higd2a, Nop16, Cltb, Rnf44, Uimc1, Smad5, ENSMUSG00000098328, ENSMUSG00000098614, ENSMUSG00000098732, Idnk, Gm48295, Ubqln1, Gm47942, Naa35, Tut7, ENSMUSG00000114354,
Gm48397, Ctla2b, Gm49392, Ctla2a, Gm49391, Gm47602, Fancc, 1700024I08Rik, Ercc6l2, Habp4, Cdc14b, Gm49230, Slc71a2, ENSMUSG00000110393, Zfp712, ENSMUSG00000114516, Zfp708, Zfp759, Zfp458, Zfp457, Zfp595, Gm17039, Gm28044, Zfp953, Zfp874a,
Gm38307, Zfp874b, Zfp58, Zfp87, Gm26965, Zfp748, 9430065F17Rik, Zfp738, Zfp493, Krabd5, 4930525G20Rik, Ice1, Mrpl36, Clptm1l, Cast, Ell2, ENSMUSG00000114125, Arb2a, ENSMUSG00000114554, 9330111N05Rik, Gm4211, Homer1, Jmy, Wdr41, Poc5,
Polk, Cert1, Gfm2, Nsa2, Ankra2, Utp15, Btf3, Gm9828, Kdg4, Slc30a5, Gm47533, Mast4, Srek1, Gm47851, Adamts6, ENSMUSG00000042590, Kif2a, 3830408C21Rik, Pde4d, Gpbp1, Il31ra, Slc38a9, Mtrex, Dhx29, Ccno,
Tmem267, 3110070M22Rik, Rpp14, Pdhb, Kctd6, Gm11100, Atxn7, Psmd6, Il3ra, Top2b, Nr1d2, Ecd, Fam149b, Lrmda, Gm32307, Slmap, Arf4, ENSMUSG00000090861, Tasor, Wnt5a, ENSMUSG00000097002, Cacna2d3, Bap1, Phf7, Sh3bp5,
Dph3, Oxnad1, Bmpr1a, Ghitm, ENSMUSG00000115275, 4933425B07Rik, Gm49319, Samd4, ENSMUSG00000115100, Gm18811, Wdhd1, Socs4, Gm49150, Lgals3, Fbxo34, 4930447J18Rik, Ap5m1, Exoc5, Parp2, Rpph1, Osgep, Apex1, Pip4p1, Rnase10, Zfp219,
Gm49086, Gm49256, Dad1, Abhd4, Oxa1l, Slc7a7, Psmb5, Acin1, 1700123O20Rik, Dhrs4, Dcaf11, ENSMUSG00000053588, Tinf2, Gm49067, Pspc1, Lats2, Gm49361, Cdadc1, Nup58, Dleu2, ENSMUSG00000097997, ENSMUSG00000098626, ENSMUSG00000102151, Wdfy2, Mir8098,
Xkr6, Pinx1, ENSMUSG00000114686, Hmbox1, Ints9, Trim35, 1700001G11Rik, Kctd9, Cdca2, Chmp7, Nudt18, Lpar6, ENSMUSG00000115002, Zc3h13, Tpt1, Gm4285, Gtf2f2, Gpalpp1, Nufip1, Gm30246, Akap11, Wbp4, Elf1, Sugt1, Pibf1,
Dis3, Commd6, Uchl3, ENSMUSG00000115548, 9330188P03Rik, Uggt2, Gm16835, Mbnl2, Rap2a, Fbxo4, Rimoc1, Gm2093, Wdr70, Nipbl, Slc1a3, Brix1, Rad1, Gm49106, Gm49107, Sub1, Golph3, 1810049J17Rik, Zfp622, Laptm4b, Ywhaz,
Ncald, Rrm2b, ENSMUSG00000115249, Gm8705, 2310043O21Rik, Gm45924, Baalc, Emc2, Gm10373, Trps1, Mir1907, Eif3h, Ext1, Ccn3, Taf2, Deptor, Has2os, Zhx2, Tbc1d31, Tyw2, Ndufb9, Tatdn1, Gm7691, Sqle, ENSMUSG00000098308,
Zfat, ENSMUSG00000093387, Slc45a4, Top1mt, Zc3h3, Zfp623, Zfp707, ENSMUSG00000116120, Puf60, Dgat1, Scrt1, Adck5, Cpsf1, Lrrc14, Recql4, Rbfox2, Eif3d, Sstr3, Cdc42ep1, Micall1, Maff, Tmem184b, Ddx17, Rpl3, ENSMUSG00000105167,
Mief1, Mrtfa, 4930483J18Rik, 8430426J06Rik, Xpnpep3, St13, Rbx1, Tob2, Gm49476, Aco2, Phf5a, Xrcc6, Desi1, Snu13, Ccdc134, Srebf2, Pacsin2, Atxn10, ENSMUSG00000089680, Tbc1d22a, Tubgcp6, Dennd6b, Ncaph2, Lmf2, Kif21a,
Gm49173, Scaf11, Ccnt1, ENSMUSG00000091050, Lmbr1l, Gm49449, Spats2, Kcnh3, Smarcd1, Larp4, ENSMUSG00000100084, Tmt1a, Dazap2, ENSMUSG00000097093, AU021063, Krt80, Eif4b, Tns2, Aaas, Gm36246, Sp7, Sp1, Prr13, Map3k12, Copz1,
Zfp263, Zfp597, Trap1, Crebbp, Pam16, Cdip1, Ubald1, Glyr1, Ubn1, Pmm2, Tmem186, Hapstr1, Txndc11, Rsl1d1, 2610020C07Rik, Gspt1, Mir1945, Mpv17l, Pdxdc1, Mzt2, Yars2, Top3b, Ppm1f, Mapk1, 2610318N02Rik,
Hic2, Gm49573, Crkl, Gm49684, Klhl24, Ap2m1, Fam131a, Map3k13, 1300002E11Rik, Senp2, Tra2b, Fetub, Rfc4, ENSMUSG00000116733, Sst, Bcl6, Gm37419, P3h2, Gm26569, Atp13a3, ENSMUSG00000116617, Ncbp2, Ncbp2as2, Senp5, Pak2,
Wdr53, Fbxo45, Umps, Gm15829, Ccdc14, Adcy5, 1600019K03Rik, ENSMUSG00000086324, Gm6815, Stfa3, ENSMUSG00000083405, Cox17, ENSMUSG00000095464, Pla1a, Cd80, Tmem39a, Gm9968, Ccdc191, Qtrt2, Atg3, Slc35a5, Gm18694, Ift57, Gm9575, Nxpe3,
Rpl24, Gm28037, Zbtb11, ENSMUSG00000102101, Pcnp, Senp7, Abi3bp, Tbc1d23, Filip1l, Cmss1, Gbe1, Gm49226, Adamts1, Adamts5, Ltn1, Usp16, Map3k7cl, ENSMUSG00000055972, Cfap298, ENSMUSG00000116607, Rcan1, 1810053B23Rik, 1600002D24Rik, Itgb2l, ENSMUSG00000117039,
Zbtb21, A630089N07Rik, 3300005D01Rik, Tulp4, Dynlt1b, Dynlt1f, ENSMUSG00000116644, Mir692-1, ENSMUSG00000099735, Mpc1, Sft2d1, 4930506C21Rik, Gm49987, Pde10a, Agpat4, Map3k4, 4732491K20Rik, Wdr27, 1600012H06Rik, Tbp, Psmb1, Riok2, Gm53028, Ppp2r1a, Gm49761,
Zfp677, Zfp948, Zfp983, ENSMUSG00000117070, Zfp760, Hcfc1r1, Thoc6, Srrm2, Atp6v0c, Tedc2, Rnps1, D330041H03Rik, E4f1, Zfp598, Tbl3, Clcn7, Uqcc4, Mcrip2, Rab11fip3, Fam234a, Dusp1, Atp6v0e, Kifc5b, Pi16, Cmtr1,
Btbd9, Gm50240, Wdr4, Gm50103, U2af1, Sik1, Hsf2bp, Rrp1b, Pdxk-ps, Brd4, Gm26549, Zfp952, Cenpq, Mmut, Cd2ap, Tnfrsf21, ENSMUSG00000090048, ENSMUSG00000089849, ENSMUSG00000117217, Cdc5l, B230354K17Rik, Hsp90ab1, Mrpl2, Klc4, Cnpy3,
Rpl7l1, Tbcc, Mrps10, Gm20517, Bysl, Med20, Daam2, Sh3gl1, Ticam1, Ptprs, Safb2, Safb, Lonp1, Ndufa11, Vmac, Clpp, Gtf2f1, ENSMUSG00000109739, Pja2, Myl12a, Gm49909, Spdyaos, Lbh, Lclat1, Gm25406,
Ltbp1, Gm50099, Gm37555, Gm49985, Atl2, Galm, Srsf7, Ttc39d, Slc8a1, Mta3, Zfp36l2, Thada, Lrpprc, Ppm1b, 1110020A21Rik, Slc3a1, Prepl, Camkmt, Prkce, Rhoq, Calm2, ENSMUSG00000117414, Mettl4, 2700099C18Rik, Gm1976,
Crem, Zfp438, Thoc1, Usp14, Rbbp8, Gm50069, Rmc1, Impact, Zfp35, Ino80c, Rprd1a, Ammecr1l, Wdr33, Iws1, Nrep, Gm10549, Srp19, Cdc23, Fam53c, Hspa9, Sil1, Gm50149, Paip2, Gm50163, Ube2d2a,
Sra1, Slc35a4, Apbb3, Tmco6, Hars1, Hars2, ENSMUSG00000065145, BC037039, Gm29994, Dele1, 1700086O06Rik, Gm23205, Arhgap26, Lars1, Fem1c, Lox, Csnk1g3, Smim3, Dctn4, Rps14, Fbxo38, Spink10, Txnl1, Nars1, Gm50352,
Chmp1b, Gm50169, Cidea, B430212C06Rik, Rnmt, Mims1, Smad4, BC031181, Gm50313, Ctif, Adnp2, Ctdp1, Atp9b, Tmx3, Ppp6r3, Kmt5b, Chka, ENSMUSG00000082848, Ndufv1, Rce1, Rbm4b, Rbm14, Gm21992, Brms1, Sf3b2,
Gm50203, Gm50208, Eif1ad, Banf1, Rela, Malat1, Gm37376, Mrpl49, Fau, Cdca5, Zfpl1, Snx15, Arl2, Majin, Ppp2r5b, Atg2a, Sf1, ENSMUSG00000079467, Gm14968, Prdx5, Trmt112, Cox8a, Slc3a2, Gm25855, ENSMUSG00000108414,
Stx5a, Tex54, Hnrnpul2, Ttc9c, Lrrn4cl, Tut1, Fen1, Tmem258, Lrrc10b, Prpf19, Ccdc86, Mrpl16, Dtx4, ENSMUSG00000086213, Zfp91, Lpxn, Gm44505, C730002L08Rik, Zfand5, 2410080I02Rik, Klf9, Gm50300, Zng1, Smarca2, Rfx3,
D930032P07Rik, Rps15a-ps2, Gm9895, Gm50425, Brd10, Gm50373, Ranbp6, Sgms1, Minpp1, Gm54639, Lipn, Ankrd1, ENSMUSG00000114235, Hectd2, Btaf1, Marchf5, Cpeb3, Kif11, Myof, Cep55, ENSMUSG00000069554, Sorbs1, Aldh18a1, Tctn3, Entpd1,
Gm16027, Tm9sf3, Rrp12, Pi4k2a, Zfyve27, Got1, Cutc, Cox15, Erlin1, Cwf19l1, Sfxn3, Oga, Armh3, 4930505N22Rik, Nolc1, Arl3, Sfxn2, Cyp17a1, Cnnm2, Slk, Cfap43, ENSMUSG00000092966, Itprip, Xpnpep1, Smndc1,
ENSMUSG00000117768, Gm50393, Pdcd4, Gpam, ENSMUSG00000118099, Ablim1, 4930449E18Rik, Cacul1, ENSMUSG00000092655, Csf2ra, Gm22005, Rpp38, Cdnf, Msantd7, Hspa14, Gm37851, Gm13293, Stam, Stamos, Dnajc1, Acbd5, Yme1l1, Mastl, Gm13415, Ndor1,
Tmem203, Man1b1, Phpt1, Tmem250, Snora17, Snhg7os, Ralgds, Gtf3c5, Cercam, Odf2, Sptan1, Pkn3, Kyat1, Lrrc8a, ENSMUSG00000100747, Gpr107, D330023K18Rik, Nup214, Mir3154, Mir199b, Lcn2, Ptges2, Slc25a25, Ttc16, Ptrh1,
Angptl2, ENSMUSG00000085463, Hspa5, Psmd5, Traf1, Ttll11, Mrrf, Rbm18, Nr6a1, Ppp6c, Gm13470, Gm13481, Kif5c, Mmadhc, Gm13483, Gm13491, Tnfaip6, Acvr1c, Pkp4, Ccdc148, Dapl1, Wdsub1, Baz2b, ENSMUSG00000086603, Marchf7,
Grb14, Ttc21b, Bbs5, Ppig, Phospho2, Cfap210, Slc25a12, Gm13739, Scrn3, Cirsr, Gm13708, Chrna1os, Calcrl, Ctnnd1, Zdhhc5, Clp1, Cnot12, Mtch2, Madd, Nr1h3, Arfgap2, Snord67, Harbi1, Atg13, Ambra1,
Phf21a, Cry2, ENSMUSG00000085976, Alkbh3os1, Alkbh3, Gm10801, Gm10800, Cat, Cstf3, Kif18a, Nutm1, Emc7, Meis2, Spred1, Fam98b, Rpusd2, Knl1, Rmdn3, Gm14137, Dnajc17, Zfyve19, Ino80, Ehd4, Haus2, Lrrc57,
Ubr1, Mapda, Lcmt2, Serf2, Eif3j1, ENSMUSG00000104603, Bloc1s6, Bloc1s6os, Myef2, Cops2, Galk2, Ncaph, Acoxl, Gm14010, Tmem87b, Polr1b, Slc20a1, Gm56350, Ddrgk1, Adissp, ENSMUSG00000087405, Ap5s1, Adra1d, Gm14052, Pcna,
ENSMUSG00000087377, Mkks, Slx4ip, Gm56450, Flrt3, Banf2, Gm11687, Snx5, Mgme1, Sec23b, Dtd1, Apmap, Gins1, Psmf1, Srxn1, Csnk2a1, H13, Bcl2l1, Tm9sf4, Chmp4b, Map1lc3a, Pigu, Mir695, Trp53inp2, Acss2,
Gss, ENSMUSG00000085010, Mmp24os1, Spag4, Cpne1, Rbm12, Gm28036, Rbm39, Rab5if, 5430405H02Rik, Blcap, Tti1, Rprd1b, 1700060C20Rik, Snhg17, Ralgapb, Gm14221, Top1, Ift52, R3hdml, Serinc3, 0610039K10Rik, Slpi, Dnttip1, Wfdc3,
Zfp335, Zfp335os, Slc2a10, Cse1l, ENSMUSG00000083661, ENSMUSG00000087684, Adnp, Mocs3, Dpm1, ENSMUSG00000093752, Nfatc2, Zfp64, Zbp1, Pmepa1, Pmepa1os, Rab22a, Ppp4r1l-ps, Stx16, Sycp2, Ogfr, Ythdf1, Helz2, Abhd16b, Prpf6, Pkia,
Mrps28, Zbtb10, Snx16, Rbis, Ca13, Ythdf3, Armc1, Dnajc5b, Mir3092, Fndc3b, Pld1, Rpl22l1, ENSMUSG00000103827, Mynn, Skil, Pik3ca, Ndufb5, Mrpl47, Ttc14, Dcun1d1, ENSMUSG00000085655, Gm43255, ENSMUSG00000083388, Spry1, Gm42922,
Plk4, ENSMUSG00000105297, Pcdh18, ENSMUSG00000104241, Gm5641, Dclk1, Mab21l1, Wwtr1, Tsc22d2, Serp1, Eif2a, ENSMUSG00000106553, Dhx36, Gm34240, Slc33a1, Mir8120, Lekr1, Ccnl1, Gm37305, Rsrc1, Pdcd10, Golim4, Gm37256, Etfdh, 4930579G24Rik,
Map9, Trim2, Fbxw7, Glt28d2, Gm37240, Rps3a1, Gm37933, Etv3, Mettl25b, Isg20l2, Lmna, Arhgef2, Khdc4, Gm43714, Ash1l, Dap3, Ube2q1, Il6ra, Gm42809, Chtop, S100a3, Mrpl9, Oaz3, Snx27, Pogz,
Zfp687, ENSMUSG00000085956, Pip5k1a, Vps72, Lysmd1, Scnm1, Gabpb2, Gm16740, Arnt, Ctsk, Ensa, Mcl1, Ciart, H4c14, ENSMUSG00000087610, Rbm8a, 6330549D23Rik, Gm22581, Wars2, A230001M10Rik, Csde1, Bcas2, Lrig2, ENSMUSG00000105659, Lrif1,
Rbm15, Ahcyl1, Gstm2, Psma5, ENSMUSG00000085102, Stxbp3, Prpf38b, Vcam1, Sass6, Trmt13, Cnn3, Gm42928, Gm42929, F3, Gm43823, Mettl14, Snora24, ENSMUSG00000104960, ENSMUSG00000105233, Camk2d, Gm43010, Larp7, Zgrf1, Ap1ar, Gm43653,
Gar1, Ostc, Rpl34, Gm42997, Papss1, Aimp1, Tbck, Ints12, Gstcd, Ube2d3, 4930539J05Rik, Nfkb1, Trmt10a, Mttp, Metap1, Kyat3, Rpl9-ps8, Ccn1, ENSMUSG00000097183, Gm16325, Rabggtb, ENSMUSG00000065463, Gm43400, Erich3, Gm20389,
Zranb2, ENSMUSG00000105834, Plag1, Chchd7, Sdcbp, 1700123O12Rik, Virma, Otud6b, Gm37355, Klhl32, Ndufaf4, Ufl1, Map3k7, Bach2, Mdn1, Pnrc1, Akirin2, Tzmp1, Topors, Ndufb6, Aptx, Dcaf12, Ubap1, Dctn3, Pigo,
Tesk1, Zcchc7, Slc25a51, Shb, ENSMUSG00000088069, Trmo, Nr4a3, Erp44, Invs, Zfp189, Mrpl50, Rnf20, Nipsnap3b, Elp1, Abitram, Pakap, Slc31a1, Fkbp15, Gm11212, Tmem268, Tnc, Trim32, ENSMUSG00000088367, Megf9, Nfib,
ENSMUSG00000086413, Rraga, Haus6, Gm49891, Cdkn2b, Gm12608, ENSMUSG00000098669, Caap1, Plaa, Jun, Jak1, Pde4b, Magoh, Slc1a7, Coa7, Cc2d1b, Gm12743, Txndc12, Btf3l4, Nrdc, Osbpl9, Efcab14, Nsun4, Ccdc17, C530005A16Rik,
Akr1a1, Plk3, Ccdc24, Atp6v0b, Rlf, Trit1, Ppie, Akirin1, Mtf1, Gnl2, Stk40, Psmb2, Zmym6, Bsdc1, Snora16a, Snhg12, ENSMUSG00000105911, Med18, Atp5if1, Gm12999, Tmem222, Catsper4, Zfp593, Pafah2, Stmn1,
ENSMUSG00000092812, Rsrp1, Syf2, Clic4, Hmgcl, Cdc42, Usp48, Tmco4, Capzb, Rcc2, Crocc, Epha2, Ddi2, Vps13d, Dnajc11, Phf13, Gm9768, Zbtb48, Acot7, Gm13645, ENSMUSG00000090057, A430005L14Rik, Nadk, Cdk11b, Gm16023,
Mib2, Ssu72, Tmem240, 1500002C15Rik, Ccnl2, Dvl1, Cyp51, Gtpbp10, Steap1, Dbf4, Slc25a40, Abcb1b, Gm5106, Gm43719, Gsap, Fam185a, Ccdc146, Lrrc17, Napepld, Orc5, 6030443J06Rik, ENSMUSG00000106269, 5031425E22Rik, Nup42, ENSMUSG00000086769,
Abcf2, Rheb, Galntl5, Galnt11, ENSMUSG00000054116, Kmt2c, Gm43611, Insig1, Gm26608, Rnf32, Lmbr1, ENSMUSG00000097561, Dnajb6, ENSMUSG00000053121, Il6, Selenoi, Preb, Eif2b4, Snx17, Ift172, ENSMUSG00000107015, Rbks, Babam2, Fosl2, Yes1,
ENSMUSG00000107277, Pisd, Prr14l, Ywhah, Maea, Uvssa, Fam53a, ENSMUSG00000097271, Nelfa, Poln, Haus3, Gm43458, Fam193a, Nop14, Grk4, Htt, Trmt44, Acox3, D5Ertd579e, Bloc1s4, Gm43701, Wfs1, Gm4754, Gm43020, Ncapg,
1600023N17Rik, ENSMUSG00000029089, Kcnip4, Ppargc1a, Gm10441, Tbc1d19, Gm42639, Pgcka1, Rfc1, Lias, Rpl9, Smim14, Gm43552, ENSMUSG00000107195, Guf1, ENSMUSG00000107291, Atp10d, Ociad1, Tmem165, Aasdh, Ppat, Paics, Uba6, Utp3, Cox18,
Gm9958, Ankrd17, Gm19619, Rchy1, Thap6, G3bp2, ENSMUSG00000088949, Uso1, Art3, 2010109A12Rik, Ccni, Mrpl1, Paqr3, Hnrnpdl, Lin54, Cops4, ENSMUSG00000087786, Slc10a6, Aff1, Pkd2, Thoc2l, Zfp644, Gm28039, Rpl5, Ccdc18,
Tmed5, Pigg, Gm43081, Tmem175, Gak, Gtpbp6, Galnt9, Ddx51, Noc4l, Pitpnb, ENSMUSG00000099219, Gm27680, Srrd, Hps4, Sart3, Iscu, Tmem119, Coro1c, Mmab, Mvk, Coq5, Triap1, Gatc, Cox6a1, ENSMUSG00000107288,
ENSMUSG00000094377, ENSMUSG00000096243, ENSMUSG00000081282, Prkab1, Ptpn11, Mapkapk5, Adam1a, Gm42878, Arpc3, Ift81, Tmem120b, Mlxip, Gm15747, Hcar2, Denr, Ccdc62, Vps37b, ENSMUSG00000106261, Ogfod2, ENSMUSG00000085433, Kmt5a, Ncor2, Ubc, Gm10382, Ran,
Mrps17, Psph, Cct6a, Chchd2, Gusb, Rabgef1, Ndufa12-ps, Tmem248, Gm6598, Castor2, Gm15627, Gtf2ird1, Gm42882, ENSMUSG00000072573, Abhd11, Baz1b, Pom121, Tmem120a, Styxl1, Mdh2, Ywhag, Polr2j, Lrwd1, Alkbh4, Plod3,
Znhit1, Ufsp1, Mir8116, Srrt, Trip6, Epo, Gnb2, ENSMUSG00000090873, Ppp1r35, Mepce, Zcwpw1, Get4, Cox19, Chlsn, Zfand2a, Gm43195, Ap5z1, Gm43378, Daglb, Aimp2, ENSMUSG00000079109, Pdap1, Bud31, Atp5mf, Zfp655,
4930573C15Rik, Rpl21, Slc46a3, Slc7a1, Uspl1, Mm2pr, Medag, Brca2, N4bp2l2, Gm42642, Vps50, Gngt1, Bet1, Col1a2, Gm43921, Pon1, Pdk4, 1700019G24Rik, Gm20619, Asns, C1galt1, Thsd7a, Tmem106b, Smim30, 1110019D14Rik,
Tes, Gm15473, Cav1, Met, St7, ENSMUSG00000098567, ENSMUSG00000098767, ENSMUSG00000098874, ENSMUSG00000098525, Gm42852, Lsm8, ENSMUSG00000106874, Ing3, Ndufa5, Asb15, Pot1a, Gcc1, Rbm28, Impdh1, Hilpda, Garin1b, Calu, Atp6v1f, Ube2h, 1700095J07Rik,
Tmem209, Ssmem1, Copg2, ENSMUSG00000085321, Gm14532, Lrguk, Cald1, Agbl3, Tmem140, Wdr91, Cnot4, Chrm2, 9330158H04Rik, Creb3l2, Gm23231, Zc3hav1, Ift56, Ubn2, Fmc1, Ndufb2, Gm16272, Braf, Ssbp1, Gm38294, Zyx,
Gm44470, Tcaf1, Or2a57, Cul1, ENSMUSG00000052241, Ezh2, Zfp786, Zfp212, ENSMUSG00000107727, Tra2a, Osbpl3, Cycs, 5430402O13Rik, Hnrnpa2b1, Cbx3, ENSMUSG00000085412, Hoxa1, Hotairm1, ENSMUSG00000098537, ENSMUSG00000099068, Tax1bp1, Gm43966, Creb5, ENSMUSG00000086946, 9130019P16Rik,
Wipf3, Mturn, Gm28402, Gars1, ENSMUSG00000096087, Lsm5, Avl9, Herc6, Lancl2, Vopp1, Mad2l1, Gm25260, Kdm3a, Tgoln1, ENSMUSG00000107440, ENSMUSG00000107467, Dguok, Zfp638, ENSMUSG00000107926, Gm43959, Dusp11, 4930553P18Rik, Snrpg, C87436, Mxd1,
Snrnp27, Aplf, E230015B07Rik, Isy1, Ruvbl1, Chchd6, Vmn1r41, Gm44123, ENSMUSG00000097693, 1810044D09Rik, Gm45218, Ccdc174, Gm44712, Prickle2, Gm43923, Gm7812, ENSMUSG00000045095, Tmf1, ENSMUSG00000088699, Gm43953, Trnt1, Arl8b, Rad18, Ogg1, Gm15492,
Emc3, Fancd2, Tatdn2, Hrh1, Atg7, Pparg, Raf1, ENSMUSG00000107994, Zfp637, Bms1, Zfp9, Wnt5b, Erc1, Wnk1, Apobec1, Mlf2, Ing4, Gm44597, Ano2, ENSMUSG00000056771, Tead4, Itfg2, Olr1, Magohb, Gm44958,
Mansc1, Dusp16, Gm14329, H2aj, ENSMUSG00000105415, Eps8, Strap, Mgst1, Gm7457, ENSMUSG00000107839, Etnk1, Stk38l, Tfpt, Prpf31, Rps9, Leng8, D030047H15Rik, Leng9, Ube2s, Peg3, Usp29, ENSMUSG00000098657, Zfp954, Gm44697, Clcn4,
Mir5620, Zscan22, Trim28, Chmp2a, Nop53, ENSMUSG00000093249, Napa, Mypop, Opa3, Vasp, Fosb, Ppp1r37, Tomm40, Nectin2, Gm16184, Zfp180, Kcnn4, Plaur, Irgq, Gm53033, Tex101, Rabac1, Zfp574, Cic, Snrpa,
Actmap, Itpkc, Akt2, Map3k10, Fbl, ENSMUSG00000109015, Plekhg2, Yif1b, Zfp790, Zfp568, Zfp146, Gm5113, 1700020L13Rik, Wdr62, Rbm42, Haus5, Gm21982, Tmem147, Tmem147os, Scn1b, Kctd15, Cebpa, Gm45091, Pdcd5, Pop4,
Gm28453, Zfp619, Gm33989, Zfp788, Zfp975, Josd2, Akt1s1, Tbc1d17, Mir707, Ptov1, Rras, Scaf1, Fcgrt, Ppfia3, Mtag2, Gm45619, ENSMUSG00000084519, Plekha4, Ppp1r15a, ENSMUSG00000110357, Sphk2, Rpl18, Gtf2h1, Hps5, Tsg101,
Nipa2, ENSMUSG00000087178, Gm27252, Klf13, Adamts17, B130024G19Rik, ENSMUSG00000108427, Gm5335, Gm44686, Mrps11, Mrpl46, Isg20, Prc1, Rccd1, Blm, Efl1, Saxo2, Tlnrd1, Zfand6, 2610206C17Rik, Gm44861, Picalm, 2310010J17Rik, Ccdc89, Crebzf,
Rab30, ENSMUSG00000074024, Nars2, C230038L03Rik, Ints4, Pak1, Myo7a, Rps3, Snord15a, Rab6a, Mrpl48, Plekhb1, Atg16l2, Clpb, Anapc15, Pgap2, Nup98, Rhog, Rrm1, Fhip1b, Gm45885, Mrpl17, Dennd5a, Tmem41b, Eif4g2,
ENSMUSG00000109808, Parva, Tead1, ENSMUSG00000085945, Far1, Psma1, 1110004F10Rik, ENSMUSG00000087621, Coq7, Thumpd1, Lyrm1, Dcun1d3, Rbbp6, ENSMUSG00000108452, Nsmce1, Katnip, Gtf3c1, Xpo6, Atxn2l, Eif3c, Gm25579, Ypel3, ENSMUSG00000055323, Aldoa, Tmem219,
Cdipt, Cdiptos, Cd2bp2, Mylpf, Tbc1d10b, Zfp747l1, Zfp764l1, Rnf40, Cfap119, Zfp629, Gm44760, Gm39090, Kat8, Sec23ip, Gm44672, Ate1, Plekha1, ENSMUSG00000086108, 2310057M21Rik, Acadsb, Ikzf5, Bub3, Edrf1, Mki67, Ppp2r2d,
Mapk1ip1, Lrrc27, Stk32c, Gm45328, Inpp5a, Echs1, Mtg1, Pgghg, Ap2a2, Dusp8, ENSMUSG00000109958, Tssc4, Dhcr7, Fadd, Mrgprf, Pex11g, Xab2, Pet100, Evi5l, Timm44, Ccl25, Elavl1, Zfp958, Gm7461, Gm6410,
Shcbp1, ENSMUSG00000085573, ENSMUSG00000096957, Cln8, BB014433, Polb, Ikbkb, Plat, Golga7, Gm45412, Tcim, Letm2, ENSMUSG00000043794, Hgsnat, Erlin2, Ppp2cb, Saraf, Ppp1r3b, Gm45469, Cldn23, Fat1, ENSMUSG00000110409, Ufsp2, Cfap96, ENSMUSG00000110374,
Trappc11, Wwc2, Glra3, Sap30, Aadat, Clcn3, ENSMUSG00000045746, Nek1, Tmem192, Gm45242, Gm7619, Tma16, Gm32568, Naf1, Sh2d4a, Zfp868, Zfp964, Zfp869, Zfp963, Ndufa13, Tssk6, Yjefn3, Gatad2a, Cope, Ddx49,
Kxd1, Jund, ENSMUSG00000080058, Rab3a, Use1, Mrpl34, Colgalt1, Zfp617, Calr3, 1700030K09Rik, Slc35e1, ENSMUSG00000097000, Tmem38a, Smim7, Hmox1, Mcm5, Prmt9, Slc10a7, Rbmxl1, ENSMUSG00000109583, Gm45326, Gm8077, Anapc10, Abce1, Usp38,
Il15, Rnf150, Elmod2, Asf1b, Gm10644, Rfx1, C330011M18Rik, Podnl1, Gm26887, D8Ertd738e, Mri1, Yju2b, Ier2, Rad23a, ENSMUSG00000118643, Fbxw9, A230103J11Rik, Man2b1, Zfp791, Gm45317, Gm17910, Aktip, Gm45427, Gm45332, Crnde,
Nup93, Herpud1, Gm15890, Ciapin1, Coq9, Cfap20, Cdh8, A330008L17Rik, Tk2, Tsnaxip1, Ranbp10, Edc4, Nrn1l, Pskh1, Nfatc3, ENSMUSG00000054069, Txnl4b, Dhx38, Hp, Dhodh, Ist1, Atxn1l, Zfp612, Cmtr2, Cog4,
Sf3b3, Ddx19a, Aars1, ENSMUSG00000084808, Mlkl, Wdr59, Zfp1, Tmem170, Gabarapl2, Gm10280, Maf, Cmc2, Cenpn, 1700030J22Rik, Gm45747, Mthfsd, Rnf166, Ctu2, Ankrd11, 2810013P06Rik, Dpep1, Tcf25, Def8, Afg3l1, Nup133,
Gm45890, Tomm20, Gm45746, Gm10722, Mir101c, Kbtbd3, Aasdhppt, Birc2, Cep57, Fam76b, Cwc15, Kdm4d, Mre11a, Ankrd49, Cep295, Zfp426, Zfp266, Fbxl12os, Gm48069, Ppan, S1pr2, Icam4, Ilf3, Ldlr, ENSMUSG00000097155,
Ccdc159, Tmem205, Prkcsh, Odad3, Matcap2, Prdm10, 4930517E14Rik, Gm27240, Gm47775, Dcps, Pate1, Ccdc15, Hspa8, Gm28215, Nectin1, Usp2, Nlrx1, Hinfp, Slc37a4, Gm26306, Ube4a, Sidt2, Sik3, Rexo2, Zbtb16,
Ncam1, Fdxacb1, Cfap68, Fdx1, Ddx10, Npat, Atm, Acat1, Cul5, Gm16124, Dnaja4, Skic8, Gm47175, Neil1, Commd4, Edc3, Loxl1, Adpgk, Arih1, ENSMUSG00000095956, ENSMUSG00000052143, Fem1b, 2300009A05Rik, Gm16759, Smad6,
Rpl4, Zwilch, Snapc5, Rab11a, Zfp609, Csnk1g1, Trip4, Snx1, Rps27l, Gm47047, Vps13c, Ice2, Polr2m, Gm48677, Elovl5, Eef1a1, Cdc50a, 4930429F24Rik, Phip, Gm39388, Morf4l1, U2surp, Gm28424, Gk5, Rnf7,
Zbtb38, Armc8, Stag1, Amotl2, Srprb, Topbp1, Aste1, Nek11, Gm9451, Wdr82, Poc1a, Dcaf1, Nprl2, Cyb561d2, Rassf1, Gmppb, 4930447F24Rik, Nicn1, Impdh2, Camp, Map4, Clasp2, Dlec1, Oxsr1, Wdr48,
Gm2449, Slc25a38, Ss18l2, Higd1a, ENSMUSG00000111079, Gm47128, Gm47137, Gm47136, Tcaim, 1110059G10Rik, Kif15, Gm47159, Sacm1l, Lztfl1, Otud5, Suv39h1, Tbc1d25, Ebp, Ftsj1, 5730405O15Rik, Usp9x, Cask, Syn1, Zfp182, Slc25a5,
Nkrf, Ndufa1, Rnf113a1, Cul4b, Mmgt1, Haus7, Idh3g, Ssr4, Hcfc1, Fam50a, ENSMUSG00000015290, Slc10a3, ENSMUSG00000083544, Fam90a1b, Apoo, Yipf6, Pja1, Igbp1, Snx12, Zmym3, Taf1, Ogt, Hdac8, Rlim, Atrx,
Apool, Cstf2, Gla, Hnrnph2, Gprasp1, Armcx5, Tceal8, Morf4l2, Slc25a53, Gm15031, Vcf2, Tsr2, Phf8, Huwe1, Sh3kbp1, Gm15202, Siah1b, Piga, Rab9, Tmsb4x
